Organism: Homo sapiens
Source: ChEA3 tissue library, liver
Content: genes co-expressed with the factor in samples of this tissue

Co-expressed genes (300):
GATA3, CDKL5, ZNF91, EFS, ZSCAN30, PBX1, GRHL2, ODF2L, MNMIP1, ZNF431, ORC4, TBC1D8B, AL023806.1, RP11-153M7.3, TMEM182, KB-1562D12.2, TMEM212, SLC9A4, HNRNPA1P14, ZNF793, TFAP2A, HTN1, NAALADL2, RP11-124L9.2, PROM2,
ZFP42, NEDD4, ELAPOR1, PCDHA4, GREB1L, ARHGAP40, AC012513.4, ZC3H11D, ATP9B, GSG1, GRAMD4P8, TRPS1, ASTN2, FSIP2, ITIH6, INTU, ZNF519, KPNA5, MIPOL1, FRK, CTD-2046J7.1, C4orf36, FAM241A, GYG2P1, ASB3,
GADL1, OPHN1, ZNF445, OLA1P3, ARID2, LDHAL6CP, WTIP, EPB41L4A, ZNF83, RP11-9J18.1, RASEF, ZNF264, FGF13, UNC80, MRTFB, ZNF107, CFAP54, SHISA9, RP11-402K9.1, FTO, RAB6C, MED13L, HCAR1, WWC3, WDPCP,
SMAD2, ERCC6, GNRHR2, TNRC18P1, ZNF43, SEMA5A, AC008072.1, CCDC122, NUFIP2, POLR2J3, SFT2D2, ACBD7, LINC02898, SYNE2, SLC1A6, ANKRD50, PROB1, NSD3, PATJ, AGO3, LMX1B, RP11-10O17.1, TMEM63C, KIAA1217, CYSLTR1,
RERE, FAM227A, RPAP2, MGAT4C, CSPG4P12, PRLR, LRRTM3, KMT2C, PRDM2, BNIPL, CPAMD8, ERBB4, ZNF609, NOPCHAP1, PTGES, TULP4, HLA-V, ZNF808, HELB, STK33, ZNF737, TMEM45A, PARP15, ZNF440, CELSR1,
ATXN3, ZNF766, EP300, VGLL3, IRX5, TBC1D9, SYCP2, SHPRH, XKR9, ADAMTSL3, ZNF814, SLC4A8, ARHGAP32, MXRA5, ZNF827, PHC3, REXO1L1P, SLITRK6, LLNLR-304A6.2, RP11-307A17.2, TET2, ADCY2, TBC1D32, BRWD1, CPLANE1,
FBXL20, CYB5R5, KIR3DX1, RP11-497H16.5, CYP4Z2P, ZNF587, CCSER1, POTEI, CHCHD3P1, ZNF117, RPS6KA5, TMTC2, KLHL33, SULT1B1, ZNF611, RP11-169L17.3, SLC14A2, ZNF562, CHD6, KCTD4, TTC6, ZNF493, TCEAL3, CHIAP2, FAM181B,
KAT6A, A2ML1, ZNF347, TENT5B, BCL2, HERC2P8, ZNF135, FAM228B, HERC2P5, ZNF708, PDZD2, ZNF626, TCAF2, BPTF, BEAN1, ZNF552, CLN5, KIAA1328, SHC4, CACNG4, ARID1B, KCNJ15, KANSL1, RSKR, L1TD1,
ATP1A4, CCDC125, TIMP3, GASK1B, RP5-1063M23.3, ALDH3B2, DSC3, ITGB6, RP5-1000K24.2, KRT6A, ZNF736, SLC15A2, SRGAP1, SACK1B, ZNF525, THSD4, ZNF528, LATS1, NUTM2B, MBD5, CEP126, KRT223P, SLC27A6, OR2T10, IRX2,
SPDYE16, VPS13D, LAMA3, PGR, NYNRIN, LA16C-431H6.6, COL17A1, IKZF2, KANK4, WDFY3, ZNF571, GAB1, PKNOX2, SETBP1, CLSTN2, SRGAP3, RGMA, SPATA31G1, RAD17P1, ARID1A, CAPN13, JPH2, UBL3, XG, SACK1F,
ZNF471, ZNF829, CTD-2245F17.3, ATF7IP, ZNF480, KRT5, LRCH3, AC004813.1, PHF12, GK5, DSG3, ZNF506, DSC2, PHLDB2, MORC4, PTPN21, CTD-2554C21.2, VPS13B, NLK, ATP10B, SLC25A39P1, ZNF555, SERTAD4, CDON, SRGAP2,
HNRNPA1P25, FAM222B, ARFGEF1, OR2T5, KCTD1, SLC35E3, GRAMD2A, MUC16, SESN3, LRRC57, CCDC30, TPO, ZNF8, ERVV-1, SECISBP2L, MCF2L2, KAT6B, GRAMD4P3, ZNF439, REV3L, MTRFR, PRR15, MTCL2, GLIPR1L2, CFAP69

Transcription factor: KLF8 (KLF transcription factor 8)
